Organism: Mus musculus
Source: miEAA, GO Annotations indirect mature

microRNAs (13):
- mmu-miR-105
- mmu-miR-127-3p
- mmu-miR-150-5p
- mmu-miR-188-3p
- mmu-miR-291a-3p
- mmu-miR-294-3p
- mmu-miR-295-3p
- mmu-miR-302a-3p
- mmu-miR-302b-3p
- mmu-miR-302d-3p
- mmu-miR-362-5p
- mmu-miR-380-3p
- mmu-miR-5127

microRNA set: ketone body catabolic process (GO:0046952)
